Translocation Genetic
Homo sapiens, miEAA, miRWalk Diseases mature

microRNAs (7):
hsa-let-7a-5p, hsa-let-7b-3p, hsa-let-7b-5p, hsa-let-7e-3p, hsa-let-7e-5p, hsa-miR-145-5p, hsa-miR-223-3p
